Transcription factor: ZNF684 (zinc finger protein 684)
Species: Homo sapiens
Database: ChEA3 tissue library, cervix
Content: genes co-expressed with the factor in samples of this tissue

Co-expressed genes (300):
HCST, ZNF90, LYN, RPL31P11, RBX1, ATP5F1E, HLA-DRB3, GTF3C6, CSTB, NPC2, IRF2, ESF1, LSM6, ANKRD12, NOL7, COMMD10, CYBB, RP11-48B14.1, PSMA2, TYROBP, TPRKB, RPL36A-HNRNPH2, RP11-7F17.1, RPL32P34, AIF1,
ARHGAP18, RPL17-C18orf32, APOC1, MTCO1P22, SLAMF8, CLEC5A, FCGR1A, ZNF438, CDC40, HLA-DRB1, CSTA, ATG3, SPP1, AC009413.2, RP11-1046B16.1, UQCR10, ARMCX7P, MT1F, CTB-63M22.1, ZCCHC17, CD163, CD58, ATP5MG, TXNDC17, NACA4P,
LIMS1, SEC62, IFI30, GIMAP1, PTPRE, RP11-244J10.1, ZCCHC10, RPL34, RP11-360O19.5, HLA-DMA, IGSF6, SLIRP, LILRB4, AC069542.1, RNASEK-C17orf49, LRRC69, FPR3, NSRP1, RP11-405L18.4, HCK, RHBG, HCLS1, RP11-706O15.8, COXFA4, AC090602.2,
NDUFA5, CD86, RP11-745O10.4, SNRPB2, CD84, LCP1, USP8, RP11-466F5.9, RP11-267J23.1, RPL35P4, RP11-179H18.5, ARHGAP25, ATP5PF, SDCCAG8, CD52, RNASE6, DNAJC15, PFDN1, HLA-DQB1, KCNJ2, PLGRKT, LSM5, CFAP68, MILR1, COX17,
SEC61G, APOBEC3D, RPL3P4, RP11-864N7.2, LAMTOR5, FCHO2, LAMTOR3, CSF1R, RBIS, COX7A2, TNIP3, AC090498.1, RP3-340B19.2, CCNI2, UBE2V2, RP4-612B15.2, NMI, FOLR2, RPL24P2, PHAX, GZMB, TLR2, SS18L2, AC006386.1, AC012005.1,
ABRACL, TBXAS1, SRRM1, APOC4-APOC2, POLR2K, AIMP1, C1orf54, NDUFS4, RPL35P2, FCGR3A, ARHGDIB, HLA-DPA1, LPAR4, GIMAP4, RNF181, NKG7, ATAD3C, DECR1, SEM1, SERPINA1, RPL36AL, COMMD6, RP11-314A20.1, ADAM28, RP11-492M23.2,
RP5-859M6.1, RPL26P31, PRLHR, B2M, BMPR1B, BTK, FCER1G, TMBIM4, IQGAP2, LPXN, ENY2, RP11-345K20.2, RPL21P131, HLA-DPB1, LAPTM5, NDUFA6, TMSB4XP4, CD28, AC093142.2, LSM3, RNASE1, IGFLR1, COXFA4L3, ASAH1, NDUFB2,
TMEM176B, SOX11, ING3, CCR1, POMP, CCL18, AC019109.1, ARL13B, LILRB2, PBDC1, RP11-112N23.1, KGD4, PILRA, PEPD, PSTPIP2, PNPLA8, C1D, SAP18, NDUFB6, HLA-DRA, SH3BGRL, AC073264.10, NEUROD2, ITGAX, SREK1IP1,
RPL24, MTCO1P40, CTSH, CRIPT, TERF1, ARHGAP15, RPF2, PLA2G7, CCR5, XCL1, CTSS, AK6, EVI2A, TIMM8B, RP11-480N24.4, MTND1P23, RP11-553N16.1, SELENOK, SNX2, NSRP1P1, PPP2R3C, AC091633.2, ST8SIA4, RPL24P4, CRTAM,
IL1RN, MRPS33, LY96, SCAPER, RPS23P1, POLE4, FYB1, SDHD, HAMP, S100B, MPP1, TMA7, CTC-398G3.2, FERMT3, GK, CXCL5, NDUFA12, FCN1, GPR84, CWC22, RPS3AP12, FTH1P4, SH3BGRL3, DAD1, LCMT2,
CKLF-CMTM1, APH1B, VSIG4, JAML, CD300E, TRIP4, SYTL3, CLEC4E, RPL7P33, XCL2, RP11-100N21.1, SNX20, CNIH4, CLEC4D, CXCL14, AIPL1, LY86, RP11-215A21.2, GSAP, RAB8B, MAFF, RPS12P2, ALG5, STX12, SIGLEC15,
LCP2, ACOT13, MS4A6A, NRBF2, ALDH8A1, SPIB, PAG1, ADA, CPVL, CTD-2192J16.15, CLEC4A, LGALS2, CCRL2, ARSK, RPS3AP49, TMEM35B, NEDD4L, DBI, RPL39L, NCF2, FPR1, AC005262.4, ZNG1B, RP11-809N15.3, AC073055.2
